Organism: Drosophila melanogaster
Source: FlyEnrichr library GO Biological Process GeneRIF
Set type: genes linked to the term through PubMed papers that mention both

Genes (18):
- mTor (mechanistic Target of rapamycin)
- robo1 (roundabout 1)
- DCP1 (Decapping protein 1)
- Atg5 (Autophagy-related 5)
- Hsp83 (Heat shock protein 83)
- Atg16 (Autophagy-related 16)
- 192347
- Atg6 (Autophagy-related 6)
- Adgf-A (Adenosine deaminase-related growth factor A)
- sli (slit)
- HDAC1 (Histone deacetylase 1)
- foxo (forkhead box, sub-group O)
- MCU (Mitochondrial calcium uniporter)
- Rab2 (Rab2)
- Atg7 (Autophagy-related 7)
- Fer2 (48 related 2)
- Ddc (Dopa decarboxylase)
- Pi3K59F (Phosphatidylinositol 3-kinase 59F)

Gene set: regulation of phagocytosis (GO:0050764)
